Organism: Caenorhabditis elegans
Source: Gene Ontology annotations
Aspect: cellular component
Evidence codes: NAS non-traceable author statement

Genes annotated directly (7):
- snpn-1 (SNAPIN protein homolog): part of, NAS PMID:22916203
- blos-1 (Biogenesis of lysosome-related organelles complex 1 subunit 1): part of, NAS PMID:22916203
- glo-2 (Biogenesis of lysosome-related organelles complex 1 subunit 6;Biogenesis of lysosome-related organelles complex 1 subunit 7): part of, NAS PMID:22916203
- mutd-1 (Biogenesis of lysosome-related organelles complex 1 subunit 5): part of, NAS PMID:22916203
- dsbn-1 (Dysbindin protein homolog): part of, NAS PMID:22916203
- blos-2 (Biogenesis of lysosome-related organelles complex 1 subunit 2): part of, NAS PMID:22916203
- blos-4 (Biogenesis of lysosome-related organelles complex 1 subunit 4): part of, NAS PMID:22916203

Further genes annotated to more specific terms (1):
- Y73B6BL.289 (Biogenesis of lysosome-related organelles complex 1 subunit 2)

GO term: BLOC complex
Any of several protein complexes required for the biogenesis of specialized organelles of the endosomal-lysosomal system, such as melanosomes, platelet dense granules, and other related organelles; acronym for biogenesis of lysosomal-related organelles complex.
Identifier: GO:0031082
Synonyms: BLOC-1 related complex
Parent terms: is a intracellular protein-containing complex
Child terms with annotated genes: BLOC-1 complex (8)
